# jasmonic acid biosynthetic process

Organism: Arabidopsis thaliana
Source: Gene Ontology annotations
Aspect: biological process
Evidence codes: IBA biological aspect of ancestor; IDA direct assay; IEA electronic annotation; IMP mutant phenotype; NAS non-traceable author statement; TAS traceable author statement

The chemical reactions and pathways resulting in the formation of jasmonic acid, a fatty acid derivative.

Genes annotated directly (27):
- ACX1 (acyl-CoA oxidase 1): acts upstream of or within, IMP PMID:17172287
- AIM1 (Enoyl-CoA hydratase/isomerase family): involved in, IMP PMID:17544464
- AOC1 (allene oxide cyclase 1): acts upstream of or within, TAS PMID:11891244 | involved in, IEA
- AOC2 (allene oxide cyclase 2): acts upstream of or within, TAS PMID:11891244 | involved in, IEA
- AOC3 (allene oxide cyclase 3): acts upstream of or within, TAS PMID:11891244 | involved in, IEA
- AOC4 (allene oxide cyclase 4): acts upstream of or within, TAS PMID:11891244 | involved in, IEA
- AOS (allene oxide synthase): acts upstream of or within, TAS PMID:12430030; TAS PMID:8756596; IDA PMID:9778849 | involved in, IBA
- AT1G61850 (phospholipase A I-like protein): acts upstream of or within, IMP PMID:17475618 | involved in, IMP PMID:17475618
- AT1G70480 (OBP32pep, putative (DUF220)): acts upstream of or within, IDA PMID:31068459
- AT2G31690 (alpha/beta-Hydrolases superfamily protein): involved in, IBA
- AT4G05160 (AMP-dependent synthetase and ligase family protein): acts upstream of or within, IDA PMID:15677481
- AT4G08850 (Leucine-rich repeat receptor-like protein kinase family protein): acts upstream of or within positive effect, IMP PMID:35401621
- AT5G44585 (uncharacterized protein): acts upstream of or within positive effect, IMP PMID:35401621
- AT5G63380 (AMP-dependent synthetase and ligase family protein): acts upstream of or within, IDA PMID:15677481
- DAD1 (alpha/beta-Hydrolases superfamily protein): acts upstream of or within, TAS PMID:11595796
- DGL (alpha/beta-Hydrolases superfamily protein): acts upstream of or within, IMP PMID:18267087 | involved in, IBA
- JMT (jasmonic acid carboxyl methyltransferase): acts upstream of or within, IDA PMID:11287667
- LOX1 (lipoxygenase 1): acts upstream of or within, TAS PMID:7506426
- LOX2 (lipoxygenase 2): acts upstream of or within, IMP PMID:7567995; TAS PMID:7567995; TAS PMID:8290626
- LOX3 (lipoxygenase 3): acts upstream of or within, TAS PMID:8702864 | involved in, IEA
- LOX4 (PLAT/LH2 domain-containing lipoxygenase family protein): acts upstream of or within, TAS PMID:8702864 | involved in, IEA
- LOX6 (PLAT/LH2 domain-containing lipoxygenase family protein): acts upstream of or within, IMP PMID:23444343 | involved in, IMP PMID:23171345
- OPCL1 (OPC-8:0 CoA ligase1): acts upstream of or within, IMP PMID:16963437 | involved in, IDA PMID:18267944
- OPR2 (12-oxophytodienoate reductase 2): involved in, IDA PMID:29291349
- OPR3 (oxophytodienoate-reductase 3): acts upstream of or within, IMP PMID:10899973; IMP PMID:10973494 | involved in, IBA; IEA
- PKT3 (peroxisomal 3-ketoacyl-CoA thiolase 3): acts upstream of or within, NAS PMID:11891244
- SSI2 (Plant stearoyl-acyl-carrier-protein desaturase family protein): acts upstream of or within, TAS PMID:11481500

Shown not to apply (2):
- OPR1 (12-oxophytodienoate reductase 1): involved in, TAS PMID:10872231
- OPR2 : involved in, TAS PMID:10872231

Identifier: GO:0009695
Synonyms: jasmonic acid anabolism; jasmonic acid biosynthesis; jasmonic acid formation; jasmonic acid synthesis
Parent terms: is a jasmonic acid metabolic process; is a long-chain fatty acid biosynthetic process
